# MELK human kinase ARCHS4 coexpression

Organism: Homo sapiens
Source: Enrichr library ARCHS4 Kinases Coexp
Set type: genes whose expression correlates most with the named gene across public RNA-seq samples
Resource: http://amp.pharm.mssm.edu/archs4

Genes (299):
PSMB2, E2F8, TSR1, ERCC6L, FEN1, XRCC5, FANCI, HSPD1, ESPL1, DEPDC1, TUBB, TUBB4B, HROB, TICRR, SACK1D, GGH, AHCY, PTTG1, SPAG5, RUMY1, ZWINT, TARS1, NDC80, NUF2, MTHFD2,
CDC20, USP1, NUP155, TPI1, JPT2, TCP1, CENPN, WDR76, CENPA, RACGAP1, NEIL3, SNRPB, E2F7, CCT6A, NCAPG2, HEATR1, CTNNAL1, UBE2C, TYMS, CDK1, ASPM, RBBP7, PLK4, ENO1, KPNB1,
SGO1, BRCA1, CEP55, POC1A, KIF2C, HNRNPA2B1, RFC5, RRM1, RUMY3, FBXO5, VRK1, CENPM, DHFRP1, SASS6, MKI67, KIFC1, KIF15, CCT7, PPIL1, NUP37, LDHB, NDC1, BLM, ECT2, CENPI,
TMPO, AURKA, PPIA, UBE2T, CCT4, LMNB2, ARHGAP19, DHFR, RUVBL1, AURKB, PIMREG, CENPE, EXO1, HMGB2, CCNA2, RUMY4, POLD3, HNRNPF, PRC1, DBF4, FOXM1, NME1, ORC1, TDP1, MND1,
PRKDC, CCNB2, MCM2, CDC25A, GART, CSE1L, POLA1, RBBP8, KPNA2, HJURP, GMPS, FANCD2, CENPU, BZW1, CHAF1A, RAN, POLE2, RFWD3, RFC3, CDCA2, DSN1, SHCBP1, CENPQ, MGME1, NOLC1,
NASP, ANLN, DLGAP5, SRPK1, CDCA7L, PSMD2, CCT5, CDCA3, OIP5, SMC4, POLQ, PRIM1, RAD21, LRR1, HASPIN, TOMM5, CKAP2L, MASTL, CLSPN, KNSTRN, PCNA, CIP2A, BUB3, ABCE1, NUP205,
TOP2A, HAUS6, BARD1, BRCA2, CCT8, ATAD2, MCM7, ACTL6A, CKAP2, RFC2, TTK, GTSE1, CTPS1, TROAP, MCM10, TRIP13, PLK1, HAT1, DNAJC9, CKAP5, SMC3, TK1, CKS1B, PA2G4, MRPL3,
DSCC1, MTHFD1, SMS, HNRNPR, CDKN3, IQGAP3, KIF18A, PAICS, CKS2, CENPH, IARS1, DIAPH3, DTL, ILF2, BIRC5, HMGB1, PCLAF, SUPT16H, SYNCRIP, SPC24, PSMA4, GMNN, CENPO, PSMD11, NEMP1,
CCT3, TIMELESS, HMMR, CDC45, MCM6, PKMYT1, RUMY2, KIF20A, IPO5, ZWILCH, KIF23, EZH2, PSMB5, PSMD14, MIS18A, HMGB3, PBK, SAE1, H2AZ1, PTGES3, G3BP1, SLC25A5, KIF4A, DEPDC1B, KNTC1,
XRCC6, PRIM2, NPM1, RAD54B, BUB1, SGO2, CCNF, SPDL1, RAD54L, GINS1, GINS2, NCAPH, CENPK, EXOSC9, BUB1B, SMC2, CDC6, PRDX1, MYBL2, RNASEH2A, DEK, CHEK1, CDCA4, TRAIP, UBR7,
FANCG, LIN9, PRR11, CCNB1, SKP2, CCT2, SSRP1, DKC1, KIF22, GLO1, RFC4, IGF2BP3, TUBG1, NUSAP1, NEK2, NONO, MSH6, SKA3, NCAPD2, STIL, CDC25C, TCF19, TPX2, RRM2, KIF14,
CDCA8, SKA1, KIF20B, GGCT, WDHD1, KIF11, CDCA5, PARPBP, RAD51AP1, DDX21, PSRC1, HNRNPC, ESCO2, HELLS, MCM3, INCENP, HSP90AB1, MCM4, MSH2, MAD2L1, MTFR2, ARHGAP11A, DDIAS, TUBA1B
